Gene set: 17909013-table2
Species: Homo sapiens
Database: Enrichr library GeneSigDB
Study: PMID:17909013
Set type: gene signatures transcribed from tables of published papers
Resource: https://pubmed.ncbi.nlm.nih.gov/22110038/

Genes (44):
- AL606511.1
- AR (androgen receptor)
- BTG2 (BTG anti-proliferation factor 2)
- CA3 (carbonic anhydrase 3)
- CAR12
- CAR8
- CASP7 (caspase 7)
- CTNNB1 (catenin beta 1)
- CTNNBL1 (catenin beta like 1)
- CTSB (cathepsin B)
- CTSL (cathepsin L)
- CTSZ (cathepsin Z)
- CX3CR1 (C-X3-C motif chemokine receptor 1)
- CXCL13 (C-X-C motif chemokine ligand 13)
- EED (embryonic ectoderm development)
- ETS1 (ETS proto-oncogene 1, transcription factor)
- ETV3 (ETS variant transcription factor 3)
- EZH1 (enhancer of zeste 1 polycomb repressive complex 2 subunit)
- FES (FES proto-oncogene, tyrosine kinase)
- FGF23 (fibroblast growth factor 23)
- FOS (Fos proto-oncogene, AP-1 transcription factor subunit)
- FOXO3 (forkhead box O3)
- MMP23
- MMP9 (matrix metallopeptidase 9)
- NR1I4 (nuclear receptor subfamily 1 group I member 4)
- PF4 (platelet factor 4)
- PIK3R1 (phosphoinositide-3-kinase regulatory subunit 1)
- PIM1 (Pim-1 proto-oncogene, serine/threonine kinase)
- PRKCB (protein kinase C beta)
- PTP4A2 (protein tyrosine phosphatase 4A2)
- PTPRC (protein tyrosine phosphatase receptor type C)
- PTPRK (protein tyrosine phosphatase receptor type K)
- RUNX1 (RUNX family transcription factor 1)
- SDC1 (syndecan 1)
- SDC4 (syndecan 4)
- SMAD1 (SMAD family member 1)
- SMAD2 (SMAD family member 2)
- SOAT1 (sterol O-acyltransferase 1)
- STAT3 (signal transducer and activator of transcription 3)
- STEAP1 (STEAP family member 1)
- VAV3 (vav guanine nucleotide exchange factor 3)
- VIL1 (villin 1)
- VNN1 (vanin 1)
- VNN3P (vanin 3, pseudogene)
